# CysB-2 iModulon

Organism: Escherichia coli K-12 MG1655
Source: iModulonDB, dataset precise815
Method: independent component analysis of an RNA expression compendium
Expression variance explained: 0.07%

Member genes:
- gsiC (b0831): glutathione ABC transporter membrane subunit GsiC [Amino acid transport and metabolism]
- gsiD (b0832): glutathione ABC transporter membrane subunit GsiD [Amino acid transport and metabolism]
- yciW (b1287): putative oxidoreductase [Function unknown]
- cysM (b2421): cysteine synthase B [Amino acid transport and metabolism]
- cysA (b2422): sulfate/thiosulfate ABC transporter ATP binding subunit [Inorganic ion transport and metabolism]
- cysU (b2424): sulfate/thiosulfate ABC transporter inner membrane subunit CysU [Inorganic ion transport and metabolism]
- cysP (b2425): thiosulfate/sulfate ABC transporter periplasmic binding protein CysP [Inorganic ion transport and metabolism]
- cysC (b2750): adenylyl-sulfate kinase [Nucleotide transport and metabolism]
- cysH (b2762): phosphoadenosine phosphosulfate reductase [Amino acid transport and metabolism]
- cysI (b2763): sulfite reductase, hemoprotein subunit [Coenzyme transport and metabolism]

Regulator: CysB
Category: Amino Acid Metabolism
Overlap with the known regulon: precision 80%, recall 26%
